Organism: Homo sapiens
Source: Harmonizome dataset CTD Gene-Chemical Interactions
Set type: chemical
Association: gene-chemical associations by manual literature curation
Measurement: association by literature curation

Genes (32):
ALB ATM CASP3 CCNB1 CHEK1 CXCL8 CYP1A1 FOSL1 FTH1 G6PD GCLC HELLS HMOX1 IL33R IL6 JUN MAPK1 MAPK3 MCM3 MGST1 MMP2 MT1A NOS2 PGD PHEX
PIK3R5 RAD51AP1 SCARB1 SLC11A2 SOD2 TF TNF

Gene set: ferric chloride
Link: http://ctdbase.org/detail.go?type=chem&acc=C024555
